Organism: Mus musculus
Source: TFLink, small- and large-scale evidence (part 5 of 5)

Targets, continued:
Fmnl3, Reps1, Ube2fb, Pcmtd1, Poll, Dync1h1, Cdc14a, Cyp4f16, Cd300lg, Gk5, Vps13d, Clstn1, Fbxl18, Cd99l2, Syt2, Wdr41, Hbq1a, Nedd9, Sh2b2, Scp2d1, Aoc1, Gzf1, Gm10153, A730015C16Rik, Ube3d,
Tspan33, Dusp14, Gas6, Tktl1, Lrrc25, Ift22, Nanog, Ifit2, Spmap2l, Rab3gap1, Cherp, Naa35, Map1a, Adipor1, Kif5b, Mga, Tmem270, Traf6, Rbm12b2, Cep128, Trmo, Zfp112, Emp1, Cnih3, Gm10428,
Ephb3, Wdr82, Pcdh1, Mapk1ip1l, Pbxip1, Sft2d2, Cdc42se1, Use1, Gm20422, Chic2, Fam240a, Skor1, Sirt1, Luc7l, Mib2, Gdf6, Pi16, Ttc4, Sh3glb2, Lbp, Zfp664, Aste1, Ankmy1, Clpx, Nme1,
Arhgap23, Ankrd6, Artn, Cldn12, Agrp, Srpk2, Ccl4, Map3k12, Homer3, Ube2w, Gsta4, Slc39a9, Tbx1, Ckap4, Aco1, Melk, Col20a1, Ush2a, Armcx4, Anp32b, Fhl4, Smad7, Ndufaf8, Lnpep, Hgf,
Atg13, Kcnh4, Ist1, Rad9a, Msl2, Mex3d, Klhl2, Dst, Wdtc1, Phox2a, Mkks, Dhx40, Selenom, Rrp1b, Abcb1a, Mpp4, Fau, Dnajb5, Pck2, Calr, Ube2z, Taar7f, Hspb2, Spaca7b, Gprin3,
Usp44, Plekha1, Tnfrsf25, Kifc3, Gm3625, Bcar3, Pkib, Bicd1, Dpysl5, Edf1, Hectd3, Epb41l4b, Padi6, 9030612E09Rik, Spz1, Ccdc137, Tex264, Pex5, Tsr1, Nrk, Padi4, Fam117b, Or10ad1, Lactb, Plk2,
Spcs1, Ier2, Dusp19, Tpk1, Lrrc47, Hs3st3a1, Bard1, Wscd1, Iqcg, 3110082J24Rik, Gorasp1, Hspa1b, Acsl6, Cryba4, Rtn4ip1, Gns, Fxyd6, Zfp180, Med13, H3c1, Ccl5, Fam20c, Sbsn, Atp5f1b, Pacs2,
Chtop, Lgi3, Hsdl2, Pi4kb, 9130008F23Rik, Crim1, Slfn9, Rbx1, Me1, Ifrd2, Ncdn, Fgfr3, Mapk8, Tmc7, Homer1, Smarcc1, Tex29, Cers4, Ubxn2a, Abcb10, Maea, A830031A19Rik, Dhx33, Slc8a3, Tshz3,
Mnd1, Baz2b, Gramd2a, Ntpcr, Nr4a3, Hes1, Rln3, Snap29, Gnai2, Mxra8, Fancc, Ftsj3, Yju2b, Tnfrsf26, Vars1, Pcdh17, Nuf2, Gdf7, Psen2, Spopl, Cmss1, Gp5, Lpar6, Ppp3cb, Tnfsf13,
Oas1e, Dctn3, Gm38303, Diablo, Dffb, Tmem106c, Slc60a2c, Dnajb13, Eef1akmt1, BC051142, Qtman, Ctdnep1, Myt1, Yaf2, Zfp663, Timp4, Dynlrb2, Arhgap15, Gbp9, Tmprss3, Mpzl1, Ldhal6b, Slc17a9, Zfp260, Arl5c,
Foxa1, Setbp1, Htr1d, Ap3d1, Gm10684, Foxp3, Tox2, Col9a2, Psme4, Ifna4, Or2at4, Sox21, Sphk2, Pf4, Arf1, Nol7, Cacnb2, Ppil6, Tbc1d20, Atp8b5, Ptgr3, A730071L15Rik, Vwa3a, Eno2, Frs3,
Ppp2r1b, Bora, Ccdc38, 2310033P09Rik, Smim3, Elp5, Bcat2, Ncoa2, Nudt22, Mpl, Cenpt, Fgf8, Uck1, Srm, Wipf3, Gfod1, Slc13a4, Prkar2b, Kpna6, Lbhd2, Ntng2, Myo19, Rell1, Eif3c, Slc45a4,
Aldh2, Utp15, Naip1, Tsr3, Actb, Csf1r, Lin54, Akap8, Ripor3, Mapkapk2, Spaca3, Ell2, Mei4, Atg12, Gm10654, Ap3m2, Zfp473, Cyp11a1, Slc25a18, Podxl, Dennd2a, Klf17, Ehmt2, Wtap, Brf1,
E2f1, Slc9a7, Krtap10-26, Dym, Zfp770, Shisa7, Pnma8b, Dlgap2, Ndrg2, Ppme1, Myl12b, Nup50, Tmem87a, Mettl1, Ccdc174, Xirp1, Slc2a6, P4ha2, Ackr5, Cnot6l, Rad21, Atg2a, Pmpcb, Gpr83, Cdh4,
Tomm20, Washc1, Ak1, Slc12a9, Ell, Pjvk, Atp13a3, Vamp1, Syne1, Spata31d1d, Samd15, Gtf2a1l, Zkscan5, Faap100, Mrpl48, Gm20696, Ppp2r3d, Chst10, Stag2, Kcnj6, Rtkn, Impg1, Sema3d, Kcnq1, Mylpf,
Spg7, Ppara, Cdca8, Mrps21, Ikbkb, Dars2, Rab11fip5, Rxylt1, Ing3, Dpp8, Parvb, Fam222b, Aknad1, Cdca3, Plekhh3, Rnf182, Mfsd8, Trat1, Nfatc2, Osgep, Zfp444, Ppp6r1, Aaas, Kif3a, Dhrs11,
Zc3h12d, Sdhc, Nacc1, Smad9, Psme1, Grk3, Gm9922, Blnk, Osr2, Scnn1g, Ect2, Slc7a7, Arv1, Carmil1, Llgl2, Agtpbp1, Tbc1d24, Vmn2r27, Fam241a, Anxa7, Arid4b, Cdc42ep3, Snd1, Ppil1, Dbx1,
Axin2, Slc52a2, Xpnpep3, Fbxl14, Zfp35, Map3k5, Tmco4, Mocs3, Top2a, Unc5cl, Igkv6-17, Rab44, Spaca9, Rnf130, Glt8d1, Pdlim2, Sirt7, C1ql1, Tspyl4, Rpl36, Il22ra2, Pdia5, Cage1, Uck2, Arpc5l,
Gusb, Ndufb11b, Mreg, C1d, Ywhab, Fibcd1, Washc4, Zfp324, Oaz1, Vwa5b1, Fcho2, Cx3cr1, Ticam1, Cep104, Aip, Tbc1d7, Pfkfb3, Prg3, Tmx4, Pmaip1, Vwa5b2, Srrm1, Tle2, Trpm8, Hus1,
Tstd1, Adamtsl3, Tmem170b, Gatd1, Zfp36l1, Fadd, Slc2a4, Rflnb, Cwc22, Pura, Copz1, Klf15, Slc25a46, Cog3, Cep250, 1700020N01Rik, Vsx1, Tmem222, Fgd6, Cdh8, Dcaf13, Ubac1, Pum3, Aurkaip1, Troap,
Slc10a6, Nudt18, Sidt2, Hlcs, Cpne6, Abcb1b, Tsga13, St8sia3, Entpd5, Gdf9, Lta4h, Sh3tc2, Tnfaip3, Sass6, Cmtr2, Mia2, Rsph3a, Bsdc1, Trpm7, Krtap15-1, Gal3st2c, Kcne3, Map3k6, Dnm2, Gtpbp3,
Rhbdl3, Cops2, Tbc1d10c, Ttc28, Pkdcc, Tnrc18, 4930404H24Rik, Scd1, Ap2a2, Plcb2, Rcbtb1, Tmem179b, Igkv10-94, Mtf2, Tmem117, Rhov, Wdr35, Gm10778, Lmf2, Nmrk1, Ifnar2, Terb2, Akr1a1, Flrt2, Zfp760,
Cxcl2, Nop9, Neurod4, Man2b2, Dnmt3a, B3gat1, Ncbp2as2, Kif5a, Kctd7, Fxyd1, Selenop, Hoxc8, Cdk5r1, Ngef, Gosr2, Rnase4, Raph1, Lpcat2, Rac3, Mthfd1l, Mdh1, Vipr2, Tuba3a, Myom2, Hoxa6,
Mrps9, Rps10, Best1, Tars2, Dbt, Dtymk, Hnf1b, Csf2rb, Pnkp, Ptpn14, Fbxw21, Cd44, Senp7, Ltn1, Gm826, S1pr2, Nrxn2, Iqcb1, Wwp2, Eloc, Ddhd1, Lama4, Stambp, Sack1f, Usp15,
Sdhaf1, Fbxl6, Foxl3, Thsd7a, Zbed3, Tuba1a, Psmc6, Rab3b, Rgs7bp, Ppfia4, Ldb3, Gstz1, Gm11042, Calb1, E2f6, Cdk5, Chchd2l2, Tmem42, Cmtm4, Nutf2, Bcl2l1, Stap1, Spop, Cnn1, Dusp1,
Gabbr1, Arl11, Kel, Esam, Ccno, Pdlim4, Serpine1, Ctnnbip1, Ncoa1, Cox19, Retn, Jagn1, Tmem140, Gpr137, Cd79a, Mtcl2, Dapk2, Ghrh, Rbm15, Nomo1, Snrnp48, Ppp4r2, Ly6k, Tlcd2, Abcb9,
Map4k2, Gpatch11, Akt2, Kcp, Rae1, Pcif1, Rad51, Sox5, Ppat, Kptn, Smpd4, Wdr83, Gm11992, Alg5, Nemf, Nbea, Cenpk, Cwc25, Ptma, Spag16, Ercc6l, Cdh23, Tceal3, Gimap7, Zdhhc1,
Or10ak16, Rabif, Cst12, Phtf1, Unc45a, Agpat1, Npffr2, Cnp, Evi5l, Tpst2, Gria1, Sik3, Sulf1, Cat, Nfkbiz, Scn2a, Bag3, Hoxd8, Strbp, Fgr, Orc6, Bhlhe23, Sbk1, Coro1b, Dnase2b,
Dmac1, Cpeb3, Nnmt, Mroh8, Rhod, Btbd1, Ehmt1, Rhbdf2, Ica1, Map3k2, Rxrb, Dchs1, Tmem229a, Senp1, Saxo2, Rfng, Syt3, Elavl1, Dok6, Apbb2, Foxg1, Abcd3, Bbc3, Cdkl4, Jtb,
Shf, Plvap, Prkd3, Cct4, Tex13c2, Fam174b, Lamtor3, Tcl1, Rnf169, Acaa1a, Tm7sf2, Rpl23, Ska2, Ntrk3, S1pr4, Itgad, Zfp942, Zfp786, Tmem156, Txn1, Gdf1, H2ac13, Coq10a, Nipa2, Alms1,
Aldh3a1, Htra2, Epha1, Prkci, Sparcl1, Ptx3, Ankmy2, Baz2a, Cox8a, Slc17a7, Cth, Sh3bgrl3, Tsc2, Dbndd2, Tsga10ip, Nipsnap3a, Nedd4, Rdh8, Phldb2, Trbj2-2, 9930111J21Rik2, E4f1, Gpalpp1, Gm42674, Mettl18,
Gm10401, Plaat3, S100pbp, Zfp395, Efcab10, Nop53, Mcub, Fdx1, Prkab2, Kifc1, Rab2a, Map3k7, Camk2d, Nrgn, Nol4, Vpreb1b, Zmat2, Phf13, Cntn1, Tmem147, Fam107b, Igsf11, Czib, Nudt6, Il6st,
Fhip1a, Mtif3, Ppie, Pcmtd2, Prkx, Dnaaf11, Foxf1, Pcm1, Ap1ar, Copg2, Pcyt1a, Mlec, Bmal1, Pcdh9, Tmub2, Timp2, Lilra6, Stmn2, Gemin4, Cnbd2, Dsel, Zfp110, Slc25a53, Slc7a15, Cdh15,
Agap1, Camk1g, Dpm3, BC024978, Tmem229b, Apoh, Bloc1s4, Atg4d, Cck, Tigd5, Bcl3, Nfkbil1, Drc8, Gm20661, Barx2, Plxna4, Mapk6, Tcf7l2, Txndc16, Lvrn, Lct, Mrln, Mt2, Rdh7, Pou3f2,
Blm, Gm10797, Dlg1, Grpel1, Lsm4, Slc6a7, Cwh43, Arhgap11a, Afap1l1, Slc6a12, Tspan4, S100a10, Swap70, Ccnj, Commd3, Lrp12, Oas1d, Plxnc1, Gabre, Mlh1, Ccdc87, Spsb2, Naa15, Kif2a, Syngap1,
Fndc1, Nlrp1b, Chd2, Septin9, Tbx18, Slc27a1, Il7r, Fam178b, Or13a21, Camkmt, Cars2, Pate10, Kcnk13, Ttc41, Slc11a1, Chd4, Ccdc62, Trpc1, Mettl25, Ccnf, Sh3kbp1, Lamb2, Stag1, Ctss, Fam98b,
Prmt7, Ap3m1, Rbm12, Tlr9, Prss32, Fbxw4, Pask, Zbtb16, Mdm2, Mysm1, Rnf114, Ficd, Rfc4, Tti1, Gpr146, Slamf9, Dnttip1, Atp7b, Madd, Ighv8-4, Cdk4, Tubb3, Smc4, Selenon, Tle5,
Cyria, Lmnb1, Pa2g4, Tef, Unc13a, Vmac, Fktn, Rrbp1, Bap1, Chrna4, Lratd1, Or10aa1, Timm9, Plcd1, Mtfr1, Ahsg, Sec22b, Wdr17, Eng, Efcab3, Mocs2, Lyz1, Itga4, D17H6S53E, Pigu,
C5ar2, Ccni, Eef2k, Sec16b, Cpne2, Gars1, Npcd, Zbtb33, Bbof1, Pvalb, Aamp, Atf6b, Rhbdf1, Inha, Tnk2, Zfp692, Akt3, Nphs2, Mis18bp1, Ascc2, Tigd2, Ccdc71l, Btbd19, Fermt2, Lrrc66,
Rnf138rt1, Ahdc1, Ulk4, Plin5, Raver1, Tstd3, Gm10715, Urb1, Pax2, Rbfox3, Ppip5k2, Rpl19, Ptgdr2, Pole3, Capns1, Stac2, Dsc3, Klhl30, Vac14, Abhd5, Stmn1, Asap3, Snai1, Fli1, Rasa3,
Tgfbrap1, Gja5, Fhad1, Rnf4, Usp25, Parp10, Sumo3, Clasp2, Lig4, Suco, Chaf1b, Cd59a, Plin2, Foxn3, Peli3, Htr5a, Mlh3, Zfyve28, Pdap1, Saal1, Zfp219, Prdm12, Vwa2, Ptcd2, Trap1,
Bank1, Sdf2l1, Igkj1, Rab13, Nucleolin, Tmod1, Kcnn1, Timm50, Edc4, Sh3tc1, Mtnr1a, Ifih1, Mkln1, Mdm4, Tex30, Zfp606, Fez1, Maml3, Robo4, Itih4, Chrm4, Arpc4, Rpl26, Zfyve9, Ccdc138,
Epha5, Wnt9a, Htr2a, Exog, Itm2a, Rnf170, Usp19, Col5a3, Kirrel1, Lbhd1, Iba57, Prrc1, P2rx6, Fzd3, Phc3, Nhlrc1, Ccng2, Uhrf2, Tlnrd1, Chn2, Chac1, Spata1, Mmp15, Vash2, Cd36,
Kif24, Exd1, Haao, Wnt16, Rcan2, Apbb1, Tmem260, Baiap2l1, Kras, Tomm34, Irs2, Serinc2, Zfhx4, Insyn1, Epb42, Taf8, Nppb, Pm20d2, Rnaseh2b, Pde8b, Usp3, Phldb3, Vil1, Zfp407, Igkv3-3,
Usp4, Rcc1l, Dapk3, Trpt1, Ube2a, 3110018I06Rik, Ormdl1, Hsd11b1, Gpr12, Kctd15, Lrfn3, Dguok, Rab4a, Fxyd7, Narf, Pla2g12a, Nol8, Tom1, Hsfy2, Pik3r6, Adrm1, Zbtb21, Cfap65, Man1a, Fam25a,
Tmem86a, Cutc, Gmfg, Tox4, Has3, Neurod2, Surf6, Lrsam1, Agpat5, Son, Sar1a, Acss1, Vps4a, Fam76b, Gm5148, Trmu, Ttll6, Gstm4, Hspa5, Tspyl1, Oga, Ttc19, Sbspon, Etnk2, Usp37,
Hhat, Paf1, Lfng, Helz, Irf7, Vsig10, Tusc3, Pigh, Cyb5r2, Cyp8b1, Mfn2, Creb5, Wac, Ranbp6, Trappc12, Rpl5, Ndn, Rmdn1, Esd, Dgkq, Tub, Zfp354a, Hmgcs2, Armc7, Plekhg3,
Tmem9b, Dtwd1, Ric8b, Rps13, Esyt1, Mylk3, Cspp1, Ankrd50, Daam1, Chrd, Kcna7, Mrps11, Lgalsl, Frmpd4, Oacyl, Mrps18c, Slc44a1, Tlk1, Zfp804b, Osbpl1a, Nt5c3b, Ephb4, F11r, P2rx4, Acot3,
Lamp2, Phgdh, Lynx1, Hoxa9, Rara, Proca1, Nectin1, Mtnd6, Hint1, Zfp946, Mapk8ip2, Usp27x, Reep3, Tcf20, Thap12, Prss23, Nol6, Iglc2, Sit1, Slc19a2, Exoc5, Pten, Fggy, Map2k1, Parg,
Cbfa2t3, Ttc39c, Acer3, Otud1, Scn7a, Trim6, Scmh1, H2-Q6, Mapt, Anxa9, Gm6034, Prss44, Cilp, Rab22a, Il18rap, Sh2d7, Igkj3, Mrps23, Adad1, Adam3, Wars2, Zscan26, Shisa3, Wipi2, Slc19a1,
Serinc3, Fstl1, Prpf40b, Mob4, Kansl2, Sec23ip, Fam193a, Zfp65, Papss1, Slc30a5, Cd93, Prkag3, Fcor, Zic1, Necap1, Sac3d1, Tamalin, Rplp0, Msl3l2, Cbx2, Orc1, Cyp24a1, Tfeb, Lyzl6, Aopep,
Timd2, Mcmbp, Vps8, Atp6v1c1, Gtf2a2, Cdkl1, Cd300a, Tspan17, Palb2, Kdm6b, Atg10, Pygo1, Csnk2b, Rorc, Layn, Ccnd1, Lrp2bp, Lmod1, Tmprss13, Mfsd1, Dhx34, Ptbp3, Plec, Napb, Pdik1l,
Ccdc43, Pacsin2, Eva1c, Cdc5l, Fignl2, Chrna6, Zfp2, Efna1, Bid, Kmo, Med10, Grb14, Dexi, Socs4, Tfcp2, Srfbp1, Umad1, Tubd1, Nicn1, 4930444P10Rik, Trim68, Lrrc41, Dcaf12, Lonp1, Cnksr2,
Fv1, Mef2c, Ccnt2, Rag1, Efcab11, Apmap, Ms4a5, Asic4, Smarca4, Arpc1a, Lrif1, Sstr5, Gon7, Gm21992, Psmb9, B3galnt1, Ptpro, Cd200r1, Ube2q1, Igkv3-12, Tnfaip6, Uqcrb, Zfp462, Gldc, Clec4a1,
Cldn13, Crybg2, Ampd3, Ndrg3, Ncapg2, Nr1h3, Ogfrl1, Syvn1, Gm10643, Gip, Csrp2, Ptp4a2, Pqbp1, Prc1, Hs3st6, Ralgps1, Efcab14, Dhx57, Gm10961, Pxdn, Rmnd1, Mrpl3, Haus1, Cfap300, Rhobtb2,
Atp1b2, Ubiad1, Taf4, Eny2, Mest, Fam151a, Ccm2l, Ubtd1, Slc1a3, Adgrg2, Marchf9, Lama1, Slc46a2, Snx1, Xpo7, Elf2, Vps37b, Dclk1, Rasl10a, Cnot10, Mrpl50, Gbp10, Tarbp2, Cr1l, Thap11,
Josd2, Rtl5, Fcsk, Lhpp, Zswim6, Git1, Gna15, Purg, Dcun1d1, Erap1, Syce3, Fam53b, Atpaf2, Sertad4, Ptprb, Taz, Mageb3, Polr3c, Zmynd10, Hoxd10, Pan2, Ly6m, Chka, Stk40, Grhl1,
Rusf1, Zfp668, Spmip6, Slc37a2, Apoa5, Ccl9, Cmtm6, Ctse, Adck2, Zfhx3, Zfp653, Gnl3, Cyp2r1, Orai2, Angel1, Slc26a1, Acad8, E130114P18Rik, Gm14410, Tent4b, Irgc, Rusc2, Nog, Rabgap1l, Slc25a19,
Amph, Rtbdn, Ddx39a, Fkbp15, Hacd3, Oas1a, Mtfr2, Gabrb2, Pigs, Lsm6, Rdh10, Cfap126, Sqstm1, Bfar, Atxn7l1, Arhgap44, Supv3l1, Sgk3, Slc25a35, Txlnb, Nabp1, Ptpn13, L1td1, Clic4, Clip2,
Gm28539, Trrap, Cpxm1, Phf21b, Crlf3, Sct, Dcp1b, Sned1, Il4, Slc35e3, Ino80c, Erich1, Cradd, Adam17, Speer1e, Shisa4, Ms4a1, Ubr7, Smim18, Srsf6, Peds1, Clcn6, Prf1, Kat5, Kdelr3,
Sypl2, Cenpb, Smad4, Nsmce2, Pak1ip1, Ntn4, Rnf8, Wipf1, Trim23, Cd247, Pcbp4, Odad3, Zdhhc23, Champ1, Hmox2, Zfp93, E2f4, Rarres1, Phactr4, Pus10, Slc39a10, Zgrf1, Cops6, Adam33, Elk3,
Macrod2, Iglj1, Mturn, D8Ertd738e, Fastkd2, Nkiras2, Gpr18, Plcd4, Abcb4, Zfp326, Hspbap1, Ercc1, Gfy, Kcnh5, Ly6g6d, Pilra, Klhl36, Aldh6a1, Bbs9, Map3k11, Tm9sf3, Mospd1, Qtrt1, St14, Ppp1r9b,
Tcaf1, Nrm, Wrap73, Ypel3, Chrnb2, Tbx6, D630045J12Rik, Camkv, Gpcpd1, Slc30a7, Cct5, Setd3, Adgrg3, Cfap97d1, Tsr2, Sdf2, Ltbp1, Eid1, Bbs4, Nxpe5, Lgals3, Styk1, Trim35, Fbxo3, Fam124a,
Dnajc22, Sh3bp2, Ipo13, Zfp551, Hoxb7, Arl6ip5, B4gat1, Acsf3, Prss51, Nol9, Sfmbt1, Akip1, Iqgap2, Prkaa2, Pkd2, Btbd10, Papola, Chchd2, Ccr7, Mc1r, Kcnc4, Pld6, Ebp, Chrm3, Wdr47,
Rogdi, Alg10, Uckl1, Rnd2, Arl5a, Gsk3b, Pdia6, Cdk9, Tnfsf14, Gbp2, Irf4, Cbln4, Ier5, Qsox1, Cuta, Smap1, Lrrc4c, Nolc1, Ldha, Nkapl, Slc9a5, Morc4, Ciita, Irak1, Sav1,
Ptrhd1, Fam120a, Chrnb4, Thrb, Fstl5, Ptch1, Krtap5-4, Slf1, Ackr2, Col8a2, Plxdc1, Mmp14, Rnpep, Zc3hav1l, Gtf3c3, Nptx1, Rnf26, Sorbs2, Bysl, Kiaa0895, Sesn3, Ndufs1, Rab14, Lat, Gabpb1,
Plbd2, Ptk2b, Eif3l, Arhgdig, Cd8b1, Wapl, Wnt4, Rpl27a, Szt2, Myo10, Galm, Hcn4, Tomm6, Echdc2, Ism2, Trpm5, Med20, Sema4c, Mapk4, Oas3, Mrps17, Tnfaip8, Aqp3, Tpd52l2, Cd81,
Pnldc1, Zswim1, Ctnnb1, Tollip, Sptssa, Nprl3, Phax, Alkbh6, Shroom4, Irs3, Lamc2, Slc16a1, Gdf3, Palm, Snu13, Mrps22, Dmwd, Smg7, Map4k4, Limk2, Cripto, Celf3, Myo5b, Kat2a, Rab6b,
Fam228b, Adss1, Plch2, Psmd12, Ipo7, Tmem184c, Recql4, Dhx15, Ttbk1, Hras, Perm1, Asb10, Drc1, Nr2c1, Onecut1, Smarce1, Dgkd, Prdx3, Ints6l, Pum1, Spats2, Npr3, P4ha1, Pou5f2, Pde4dip,
Klhl15, Ttll13, Map2k3, Kif16b, Rabl3, Bsx, Acrbp, Ddah2, Ciart, Thyn1, Cflar, Exo1, Dbh, Psmb7, Nek2, Cntn5, Pkd1l1, Igkv12-89, Slc35a2, H1f10, Hrk, Ivd, Tubb4b, Rnf167, Gpr137c,
Tbcel, Prr14l, Srp68, Tgtp1, Birc3, Mfsd2a, Smok3b, Il1rapl2, Pcgf5, Smim33, Maf1, Mmadhc, Ssr1, Apex2, Dis3, Ddit4l, Nol12, Ephx4, Srpra, Mthfr, Otud3, Spred1, Nacc2, Myo18b, Pop5,
Zfp608, Asb2, Atf3, Celf1, Gm21738, Dmac2l, Usf1, Card6, Kcnk10, Trim27, Iglj3p, Atf7, Smpd2, Cplx1, Ntf5, Smim10l1, Aldh1a3, Ap2s1, Rmnd5a, Prag1, Znrf1, Arrb2, 2210418O10Rik, Nipsnap1, Oasl1,
Dap, Dpf3, Npas2, Abcc1, Gm9776, Pgrmc2, Carf, Ehd4, Zfp84, Arih2, Sos2, Dlec1, Bpnt2, Gmppa, Sdhb, Elovl3, Crybg1, Scn3b, Zfp936, Il4ra, Eml4, Nmt2, Ugt1a1, Blvra, Dnajc12,
Atp5f1d, Dnajc9, Ubald1, Itm2b, Nr6a1, Fry, Ppp1r37, Gm14322, Nova2, Csmd1, Ddx21, Atf7ip, Mcoln2, Nono, Sgf29, Aftph, Kcng3, Sh2d6, Ephx2, Brinp2, Pip4p1, Cdkn1c, Sdk1, Sipa1, Elf1,
Nhlrc3, Gtf3c5, Pgap4, Rnf212, Ilf3, Msantd2, H2-Ob, Ranbp2, Cibar2, Leprotl1, Lcn12, Ush1g, Wfs1, Ccnc, Hnrnpm, Ccdc124, Nckap1, Sec23b, Fbp1, Tnks, Appl2, Acaca, Nt5m, Mtarc1, Tob2,
Abhd16a, Ca2, Snx3, Dpp7, Abcc4, Pars2, Kmt2a, Dnah2, Abcg8, Glod4, Gas7, Cox6b2, Loxl4, Tmem259, B4galt2, Slamf7, Mapk14, Ppp1r3d, Slc35h1, Gm37389, Itpr1, Tmem59, Urah, Sowaha, Mansc1,
Cd2ap, Limch1, Snx15, Rnf113a1, Col24a1, Gpank1, Serpinb10, Anxa3, Cnr2, Rdh13, Tial1, Slc6a11, Zfp708, Col2a1, Mkrn3, Mtnd1, Hemk2, Tcaim, Tet1, F5, Anxa11, Scaf11, Acp3, Ostm1, Plgrkt,
Fcrla, Mrgbp, Hspbp1, Zfp961, Sin3b, Traj42, Or12j3, Slc24a4, Dus2, Col19a1, Ppp2r2b, Banp, Acsl1, Dgat1, Sgsm2, Slc37a1, Fto, Apof, Slc39a1, Ect2l, Ddx59, Slc39a8, Pde6a, Zyg11b, Rfxap,
Slc37a3, Mrpl42, Plekhs1, Rps4x, Adss2, Tmem198, Dmtn, Unc50, Plekhb2, Eral1, Sgpl1, Or2b11, Or3a1d, Htatsf1, Spty2d1, Dnajc28, Selplg, Gm27021, Slc7a8, Nrxn1, Copg1, Wdr26, Id2, Upk2, Bdnf,
Fn3k, Sec24c, Tmf1, Cfap184, Cdkn2a, Pfn3, Garem1, Ltc4s, Dipk2a, Mlx, Hspa13, Cul1, Mrpl13, Slpi, Plcg2, Tmigd3, Rab11fip1, Gnptab, Xrn1, Rpap2, Gcc2, Gjc1, Hpcal1, Marchf5, Atn1,
Gsk3a, Bicral, Zbtb34, Mtnap1, N4bp2, Fam117a, Mnx1, Nfic, Mob3b, Txnl4b, Urod, Ralbp1, Mbnl3, Cyct, Ube2j1, Asz1, Septin3, Uqcrc2, Polr3a, Zfp747, Ugt1a6a, Miga2, Vstm4, Prmt9, 3300002I08Rik,
Vps50, Scrt2, Atpsckmt, Clcn4, Ganab, Dek, Tshz1, Pigt, Bsnd, Depdc5, Ssh3, Gfra2, Tyw2, Hfm1, Fbxo40, Atp6v1d, Slc19a3, Hcfc1r1, Wdr24, Btf3l4, Cdk1, Ccl7, Wdpcp, Slu7, Immt,
Ncf4, Zfp54, Strc, Jade1, Dok2, Adcy8, Zfp644, Pygl, Ankrd23, Rpf1, Cdc25b, 4933424G06Rik, Nppc, Pgm2l1, Tdrd9, Csgalnact1, Zfp599, Msto1, Tmem60, Phkb, Faf2, Psenen, Rbm6, Brd8, Fbxo38,
Utrn, Ppp2r5d, Cd200, Atp6v1b2, Plxna2, Esf1, Card10, Vps51, Diaph1, Ube3b, Exoc3l4, Madcam1, Slc10a7, Lcn8, Anks6, Coa8, Gmpr, Kantr, Tmem44, Slc38a7, Inhba, Fam149b, Meis3, Abca15, Ripk4,
Ess2, Usp21, Spry1, Sacm1l, Smyd2, Ikbkg, Fam236d, Ccdc78, Gpr85, Myo5a, Tmem269, Cish, Evi2a, Lrrc57, Khdrbs3, Gas1, Thap4, Samd10, Kif21a, Rbpms, Zfp810, Cyp4f40, Rad54l, Rnf216, Nup88,
Drd4, Riiad1, Slc4a5, Ribc2, Fignl1, Gins4, Apex1, Frrs1l, Krtap31-3, Chtf8, Zfp972, Nploc4, Cables2, Kdr, Gng3, Pon2, Tmbim6, Nrros, Stard5, Ppm1h, Srl, Larp1b, Syce1l, Mcm7, Cenpl,
Snrpa1, Osbpl6, Txndc12, Hdac5, Bbs1, Smim7, Kyat1, Zfp747l1, R3hdm2, Pole2, Smcr8, Mrnip, Actn1, Piga, Cldn4, Plekhh2, Gxylt2, Pik3c2a, Zfp280b, Msmo1, Hcfc2, Timm22, Nox4, Tal2, Jun,
Mrps33, Mrpl15, Tlcd5, Tcea3, Dnd1, Cog6, Adamts9, Cbfa2t2, Atp8b2, Slc25a17, Dlx4, Bmp8b, Wdr73, Arx, Pbx2, Trav13n-4, Xylt1, Gmcl1, Or51a43, Abcd4, Scrn1, Ccm2, Rsph9, Tnn, Arhgap32,
Dnah6, Kcnmb4, Gm11627, Gh, Rpl35, Josd1, Lrfn2, Mgst2, Tbc1d8, Igkj2, Osm, Trmt10c, Tbc1d9, Gpr55, Pin4, Tspan1, Specc1, Snurf, Sv2b, C130073F10Rik, Trmt44, Unc5a, Psmd3, Tmeff2, Hypk,
Cd5, Dyrk1a, Bri3bp, Plod1, Mtus2, Six6, Wdr54, Kbtbd6, Cul2, Ldhd, Epop, Phyhipl, Dennd1c, Enho, Iqgap1, Gipc2, Elfn1, Lair1, Plekhj1, Mettl15, Kcnq3, Asb7, Gtf3c6, Kiaa1522, Yif1a,
Tube1, Ddx6, Ros1, Thbs1, Polk, Cyp4f15, Cttnbp2, Rexo1, Cldn11, Rplp1, Sema3f, Hnrnpdl, Pim3, Gtf3a, Snapc4, Nckap5l, Derl2, Chpf2, Tspan6, Abr, Sfmbt2, Fabp9, Hdgf, Ogfod2, Lgi2,
Pheta1, Ifi211, Ms4a4c, Gapt, App, Sgo1, Syt15, Tmem201, Hes5, Lrba, Colgalt1, Foxb1, Prkn, Vgll3, Bag1, Trdmt1, Sgms2, Ddx19b, Zmiz2, Trim9, Scn10a, Hdac9, Ppan, Pdxdc1, Fam227a,
Slc30a2, Nfe2l3, Nfyb, Lrp6, Fgd5, Cacna1h, Anapc4, Spdye4b, Nsfl1c, Gucy1a2, Cip2a, Lrrc51, Pdx1, Slc8a2, Thbs3, Map7d1, Ubac2, Lag3, Rtn2, Nkx2-1, Rab23, Cblc, Adrb1, Suox, Grm6,
Krtap28-13, Dph3, Stub1, Atp5pf, Jmjd4, Ak6, Stk38l, 4930544D05Rik, Med30, Fra10ac1, Chchd3, Prokr1, Dnajb14, Ap2b1, Parp12, Acox1, Oplah, Cops7b, Arhgap19, Zfp748, Zfp418, Plekhh1, Zbtb42, Haus7, Flnb,
Fnbp1, Mcmdc2, Gm28044, Sla, Adsl, Zbtb5, Tm9sf4, Srr, Eci2, Wdr19, Pmvk, Krtap1-5, Mmut, Tmem106b, Rpp30, Gm43738, Coq8a, Mat2a, Rec8, Clgn, Glb1l2, Rsl24d1, Strn3, Gm28778, Dyrk2,
Ubc, Tshz2, Pard6g, Mast3, Pkm, Vwa7, Ryr3, Fbxo11, Ncf1, Malsu1, Depdc7, Atxn2l, Strn4, Zfp420, Tubg1, Adamts6, Samd4, Atf5, Hc, Zfp382, Galp, Pdrg1, Dscam, Bcas2, Uros,
Zfp799, Ace, Rrm2, Cnot8, Inpp1, Rbbp8, Nfkbib, Tmc8, Sh2d1b1, Tssk6, Nrbf2, Prelid3b, Kcnd3, Suds3, Cd96, Trmt2a, Gata6, Rilp, Lims1, Mtcp1, Ugt1a8, Usp2, Gorab, Ggact, Mms22l,
Gpr157, Dpysl4, Maoa, Pkhd1l1, Slfn4, Fzd7, Ifna11, Bend3, Cidea, Eif4a1, Mier2, Phxr4, Calu, Nrcam, Kdm5b, Ascl5, Tmem38a, Zfpm1, Pigb, Npff, St7, Tjp1, Pdpr, Ift70b, Bicc1,
Efs, Sulf2, Acox2, Odc1, Col23a1, Bri3, Tdrd5, Fam91a1, Hspa4l, Hmg20a, Cers2, Gng12, Zfp658, Sorbs3, Rragd, Spata7, Zwint, Slc6a20a, Tfcp2l1, Sms, Camk1, Smpd1, Il17d, Scgb1c1, Aicda,
Sgo2, Ccdc77, Egr3, Kdm6a, Agfg1, Ids, Prickle1, Trpv2, Cript, Cd200r3, Nphp4, Ranbp3, Nos3, Rpusd1, Sh3rf3, Tmem129, Uchl5, Arhgef10l, Il13ra1, Dlg3, Vwa1, Ppt1, Mtnd2, Stard4, Arsa,
Rfc5, Smo, Rfc3, Gemin8, Piezo2, Usp12, Prdx6, Erp29, Taf1a, Srgn, Thsd7b, Cd48, Naip2, Dop1a, Tk2, Sfswap, Gngt2, Doc2a, A930003A15Rik, Gm43191, Sdccag8, Psma1, Myh14, Gm10337, A030005K14Rik,
Lgals12, Pfas, Cdca7, Polr3gl, Paqr3, Alpk2, Gm37988, Prss48, Dusp16, B4galnt1, Lrrk1, Ccdc9b, Megf9, Stx16, Rab12, Dcst1, Nsd3, Nrip1, Rpl31, Fosb, Arhgef11, Fhip1b, Nfix, Uvssa, Acap2,
Dglucy, Mtmr9, Rapgefl1, Ahsa1, Tram2, Tmem176a, Gm9936, Med28, Rpp38, Magohb, Prr19, Mafb, Gpr160, 1810024B03Rik, Nr2c2ap, Nectin2, Nbeal2, Trim30b, Pfkfb4, Kctd2, Ndufs2, Lrriq4, Il12b, Hspa12b, Rbak,
Rassf9, H2bc1, Ctrb1, Ark2c, Hoga1, B4galnt4, Lhfpl2, H2bc7, Padi3, Sspn, Zfp319, Ago2, Gprasp3, Nsun6, Ccl21b, Tbx4, Edrf1, Ssr4, Ppp1r15b, Atp1a2, Maml1, Zfr2, Traf4, Fam110b, Ngdn,
Spata2l, A2m, Gm12258, Omg, Isg20l2, Mlf1, S100a6, Haus2, Msln, Tmem182, Afap1l2, Ccdc57, Spns1, Cpsf4, Glrx2, Gdap2, Pxt1, Atg5lrt, Pdzd9, Eya3, Bccip, Rai2, Prdx2, Cemip, Gm10447,
Plekha6, Sox8, Msn, Polr1f, Capzb, Pros1, Vim, Kat8, Matn2, Trim44, Bcorl1, Ifit1bl1, Serpina6, Cnot6, Gjb6, Or5m5, Ccnl1, Meig1, Igf2bp2, Anapc5, Pdss1, Syngr3, Trmt1l, Ndufv1, Proser2,
Tpd52, Rab27a, Gm10382, Slc16a5, Grip1, Yae1d1, Hebp1, Fgf4, Kcna1, Mmp28, Igkv15-103, Atxn1l, Wiz, Egf, Znrd2, Mex3c, Vwc2, Ube2o, Fam114a1, Gm15217, 4930519G04Rik, 9430097D07Rik, Ccdc68, Rpusd2, Sfxn3,
Phka2, Utp6, Pon3, Adh7, Elac1, S100a3, Rpl7a, Cnbp, Fscn3, Pik3c2b, Trim62, Slc27a2, Dpp10, Alkbh5, Gja1, Rpl35a, Adam23, Arhgap8, H2ac15, Cldn3, Slit3, Gpx2, Gnaz, Sycp3, Nme7,
Pcdhb1, Esco1, Cdk12, Hnrnph1, Izumo2, Ubxn4, Shc1, Rnf139, Atp7a, Nudcd1, Art5, Dclk2, Gga2, Heatr9, H2bc4, Ddx1, Ccn2, Ncor2, 1700056E22Rik, Mycbp, Lcor, Nxt1, Efcab7, Gpr137b, Ccdc85b,
Acvr1c, Rimbp2, Atp6v1h, Scarb1, Rras2, Zfp768, Mafg, Xpr1, Slc6a8, Oxr1, Hes3, Ucp3, Tex15, Rgs20, Tdp2, Pear1, Tmem138, Spesp1, Xiap, Fam53c, Cep85, Akr1b1, Pole4, Aga, Gas2l2,
Celf6, Lyrm9, Borcs5, Hhatl, Stpg2, Shprh, Kifc2, Otp, Pml, Tmbim4, Pgap3, Psmb3, Lca5, Msh3, Aoc1l1, H2ac21, Tpp2, Spred2, Supt16, Cfap45, Gpr173, Fzd9, Mad1l1, Map10, Cd3e,
Aplf, Cog5, Nudt19, Asns, Arfgef1, Mymx, Zfp579, Polr2c, Ap1b1, Anxa5, Ubr1, Pkd1, Dnajc10, Apoc1, Hoxd4, Nde1, Ugdh, Efna5, Rrp7a, Dner, Ppp1r1a, Msh2, Ppp1r12b, 2310022A10Rik, Mrgprg,
Pou3f1, Pnpla6, Rad51b, Eogt, Zdhhc14, Cyp4f17, Tbc1d8b, Nherf2, Arl6ip6, Enpp2, Tbc1d16, Map2, Get3, Fndc3a, Cadm1, Lrrc8b, Tceanc2, Cpz, Znhit1, Marcks, Slc36a4, Mrpl39, Yju2, Myo7a, Cibar1,
Sema4g, Galnt1, Rnft2, Suclg2, Bhlha15, Vrtn, Pcnx4, Glyr1, Naa80, Asb14, Tars3, Mrpl21, Wwc1, Zfp217, Fzd1, Mt1, Bspry, H2ac18, Fam111a, Cdc42ep4, Wnt5a, Tcf24, Ctsc, Gjb2, Dhdds,
Aspa, Rhobtb3, Fastkd3, Prr15l, Cttn, Nek1, Tmem65, Camk2a, Hsbp1, Pigp, Acad9, Ppp4r1, Rbm4b, Spink4, Slc25a29, Zfp944, Prkcsh, Hnmt, Myzap, Casp6, Gbp5, Zfp976, Gabarap, Qser1, Vmn2r23,
Ufd1, Lrrc75a, Prrc2a, Fastkd1, Ipo5, Aurka, Catsperg1, Pde1c, Rnf7, Mlst8, Rhno1, Atp8b1, Liph, Sp1, Slc44a5, Cdc42, Cgref1, Pold4, Cnnm3, Frat2, Atrn, Adamts5, Rab3a, Tex261, Puf60,
Mrps18b, Dnajb11, Spcs3, Tor1aip1, Mphosph8, Copa, Uvrag, Kif18a, Rbm47, Lsm1, Rgs10, Myh7, Dna2, Arl6, Mfn1, Rpl36a, Cd55b, Brca1, Camk2g, Wdr7, Chad, Niban2, Ercc5, Scube2, Coq8b,
Nlrc5, Lrp11, Zap70, Cmc1, Tor1a, Trim34a, Npc1, Lypd6, Hoxa3, Ankrd26, Txnrd2, Zfp41, Lrrc49, Rbm34, Mettl9, Fkbp11, St7l, Dazap1, Gm3086, Ube2c, Arhgap10, Bnipl, Stx17, Elp3, Plpp5,
Slc71a2, Tagln, Etfdh, Zfp738, Mctp2, Pclaf, Foxk2, Lmna, Gimap1, Stx12, Adgrl3, Zfp429, Supt3, H2bc14, Tbce, Fgf1, Gal3st3, Rab43, Nqo1, Hoxa1, Hltf, Epo, Smim26, Nectin4, Prps1l3,
Bnip3l, Endov, Actl9, Klf10, Sstr2, Dusp12, Trh, Igf2bp1, Mthfd1, Ppil3, Aqp1

Transcription factor: Tcf3 (transcription factor 3)
